homocysteine metabolic process (GO:0050667)
Mus musculus, miEAA, GO Annotations indirect mature

microRNAs (7):
- mmu-miR-124-3p
- mmu-miR-3087-3p
- mmu-miR-3470b
- mmu-miR-501-3p
- mmu-miR-290a-5p
- mmu-miR-23b-3p
- mmu-miR-292a-5p
